Organism: Mus musculus
Source: Enrichr library MGI Mammalian Phenotype 2017
Set type: genes associated with a phenotype

Genes (11):
Agrp, Cdh19, Dio1, Dio2, Frrs1, Glg1, Gpd2, Ncoa1, Skida1, Thra, THUMPD3-AS1

Set: MP:0005477 increased circulating thyroxine level
